CTD Gene-Chemical Interactions
Organism: Homo sapiens
Source: Harmonizome
Chemical-gene interactions curated from literature

GSTP1 (Chlorotrianisene)
GSTP1 (herbal compound 861)
IL3, LAMC2, MMP13, MMP2, MMP8, MMP9 (tetracycline CMT-8)
MYB, PIM1, SCARB1, SOD2, STAT3 (catalase-polyethylene glycol)
APOA1, APOA2 (Safflower Oil)
C3 (protamine heparin aggregate)
CYSLTR1 (ICI 198615)
PDE1A, PDE1C, PDE2A, PDE3A, PDE3B, PDE4C (PF-04254644)
CYP19A1, FSHB, LHB, MPO, NR1I2, PGR (Aminoglutethimide)
CTNNB1, GYS1, WNT3A (4-aminoethylamino-emodin)
AR (stanolone benzoate; A steroid ester that has formula C26H34O3. (Chemical Entities of Biological Interest Ontology, CHEBI_34979))
CALM1, NOS1 (mono-n-butyltin)
SLC5A2 (T 1095)
UGT2B15 (isoborneol glucuronide)
ATP7B (silver acetate)
AR (Food Additives; Any substance which is added to food to preserve or enhance its flavour and/or appearance. (Chemical Entities of Biological Interest Ontology, CHEBI_64047))
CYP19A1, ESR1, MKI67, PGR, SLC22A2 (exemestane; A 17-oxo steroid that is androsta-1,4-diene-3,17-dione in which the hydrogens at position 6 are replaced by a double bond to a methylene group. A selective inhibitor of the aromatase (oestrogen synthase) system, it is used in the treatment of advanced breast cancer. (Chemical Entities of Biological Interest Ontology, CHEBI_4953))
CAT, ESR1, ESR2 (royal jelly)
DHODH (brequinar)
ADRB1 (Bupranolol)
ALB, EPHX1, GSTP1 (Hydrocarbons, Aromatic)
ABCC4 (2,4-dinitrophenyl-S-(N-acetylcysteine))
CAT, CYP1A1, CYP1A2, HMOX1, NFE2L2, NQO1 (4-hydroxybenzyl isothiocyanate)
CES1, CES2, OPRD1, OPRK1, OPRM1, SLC22A2 (Dextropropoxyphene; The (1S,2R)-(+)-diastereoisomer of propoxyphene. (Chemical Entities of Biological Interest Ontology, CHEBI_51173))
CEBPD, ICAM1, JAK1, LIF, STAT3 (1-nitrosocyclohexyl acetate)
GSTA1 (Peroxisome Proliferators)
AKT1, FOXO1, IRS1, SLC2A4 (bis(allixinato)oxovanadium(IV))
AKR1A1, AKR7A2, AKR7A3, ALDH5A1 (succinic semialdehyde; A succinate semialdehyde that has formula C4H6O3. (Chemical Entities of Biological Interest Ontology, CHEBI_16265))
CAT (Centella asiatica extract)
SHBG (trestolone acetate)
